# FYPO:0010012

Organism: Schizosaccharomyces pombe
Source: PomBase single-locus phenotype annotations

Genes whose perturbation gives this phenotype (2):
- clr3 (class 2 histone deacetylase Clr3): clr3delta (deletion, Western blot assay) PMID:31262821
- clr6 (class 1 histone deacetylase Clr6): clr6-1 (amino_acid_mutation, Not assayed or wild type, Western blot assay) PMID:31262821

Identifier: FYPO:0010012
